# response to fungicide (GO:0060992)

Organism: Mus musculus
Source: miEAA, GO Annotations indirect mature

microRNAs (12):
- mmu-miR-107-3p
- mmu-miR-101a-3p
- mmu-miR-101b-3p
- mmu-miR-5101
- mmu-miR-144-3p
- mmu-miR-106a-5p
- mmu-miR-210-3p
- mmu-miR-20b-5p
- mmu-miR-31-5p
- mmu-miR-17-3p
- mmu-miR-129-5p
- mmu-miR-199a-5p
